Organism: Drosophila melanogaster
Source: FlyEnrichr library GO Cellular Component 2018
Set type: genes annotated to a Gene Ontology cellular component

Genes (156):
Aatf, Adar, Adat1, ath, ball, BHD, Bka, Blm, Bug22, bys, cal1, can, Cdk7, CG10903, CG10993, CG11030, CG11563, CG11583, CG11920, CG12288, CG12301, CG12608, CG1542, CG15432, CG17652,
CG1785, CG1789, CG2260, CG2875, CG3071, CG31301, CG32706, CG32708, CG32767, CG3335, CG3527, CG3594, CG3735, CG40813, CG4364, CG43902, CG4554, CG5641, CG5645, CG6712, CG6999, CG7006, CG7137, CG8441, CG8461,
CG8545, CG8939, CG9004, CG9123, CG9344, dany, dbe, eIF6, Fib, FRG1, Gar1, Hmr, HP4, HP6, Hr83, Ip259, jumu, kz, l(1)G0004, l(1)G0020, l(2)34Fd, l(2)k09848, l(3)07882, Mat89Ba, mbm,
MED22, MED26, mia, Mink, mle, mod, mod(mdg4), Mgtor, Mtr3, Mys45A, nclb, nht, Nle, Nlp, Noa36, Noc2, Non1, Non2, Non3, nop5, Nop60B, Nopp140, Nph, Ns1, Ns2,
Nsun2, Nsun5, Parp1, Pc, peng, ph-d, ph-p, pit, Rbm13, RpL11, RpL32, RpL36, RpL41, RpL8, RpLP0-like, RpS11, RpS13, RpS15, RpS18, RpS2, RpS5a, RpS9, Rrp46, Rrp5, Rrp6,
Rtc1, sa, SA2, Sas10, Sce, scny, Ski6, sle, SNCF, Ssrp, stwl, Su(Tpl), Sumo, Surf6, Taf1, TAF1B, TAF1C-like, tbrd-1, tbrd-2, tbrd-3, thoc5, Tif-IA, Top1, Trf4-1, Trf4-2,
Tsr1, U3-55K, udd, Upf3, vito, wcd

Set: nucleolus (GO:0005730)
